Organism: Homo sapiens
Source: Gene Ontology annotations
Aspect: cellular component
Evidence codes: IDA direct assay

Genes annotated directly (1):
- SERPINA5 (serpin family A member 5): part of, IDA PMID:1725227

GO term: protein C inhibitor-KLK3 complex
A heterodimeric protein complex that contains protein C inhibitor (SERPINA5) and prostate-specific antigen (KLK3); formation of the complex inhibits the serine protease activity of prostate-specific antigen.
Identifier: GO:0036029
Synonyms: PCI-KLK3 complex; plasma serine protease inhibitor-KLK3 complex; protein C inhibitor-kallikrein-3 complex; protein C inhibitor-prostate-specific antigen complex; serpin A5-KLK3 complex; SERPINA5-KLK3 complex
Parent terms: is a serine protease inhibitor complex
